Organism: Caenorhabditis elegans
Source: WormEnrichr library GO Biological Process GeneRIF
Set type: genes linked to the term through PubMed papers that mention both

Genes (42):
aak-2, atf-7, atfs-1, ceh-23, cep-1, clk-1, crtc-1, daf-12, daf-16, dlk-1, fahd-1, fat-1, gas-1, glb-26, isp-1, lgg-2, mcu-1, mec-17, mev-1, miro-1, misc-1, mma-1, mtcu-1, mtcu-2, mttu-1,
ND1, nduf-7, nuaf-1, nuaf-3, nuo-6, phb-1, phb-2, pmk-3, prdx-3, rad-8, sar-1, sek-3, sod-2, sod-3, taf-4, tpk-1, ucp-4

Set: protein targeting to mitochondrion (GO:0006626)
